chr14 64590657 64591271
Mus musculus, miEAA, miRBase Cluster precursor

microRNAs (2):
mmu-mir-124-1, mmu-mir-3078
